# Glossitis

Organism: Homo sapiens
Source: Human Phenotype Ontology gene annotations

Inflammation of the tongue.

Genes with this phenotype in their diseases (12):
- HLA-DRB1 (major histocompatibility complex, class II, DR beta 1): Giant cell arteritis (ORPHA:397, occasional)
- SLC46A1 (solute carrier family 46 member 1): Hereditary folate malabsorption (ORPHA:90045, very frequent)
- AMN (amnion associated transmembrane protein): Imerslund-Gräsbeck syndrome (ORPHA:35858, occasional)
- CUBN (cubilin): Imerslund-Gräsbeck syndrome (ORPHA:35858, occasional)
- SLC6A19 (solute carrier family 6 member 19): Hartnup disease (ORPHA:2116, occasional); Hartnup disease (OMIM:234500, occasional)
- HLA-B (major histocompatibility complex, class I, B): Giant cell arteritis (ORPHA:397, occasional)
- LMBRD1 (LMBR1 domain containing 1): methylmalonic aciduria and homocystinuria type cblF (OMIM:277380); Methylmalonic acidemia with homocystinuria type cblF (ORPHA:79284, occasional)
- CLTRN (collectrin, amino acid transport regulator): Hartnup disease (ORPHA:2116, occasional)
- SLC39A4 (solute carrier family 39 member 4): Acrodermatitis enteropathica (ORPHA:37, frequent)
- P4HA2 (prolyl 4-hydroxylase subunit alpha 2): Giant cell arteritis (ORPHA:397, occasional)
- MMACHC (metabolism of cobalamin associated C): Methylmalonic acidemia with homocystinuria, type cblC (ORPHA:79282, frequent)
- PTPN22 (protein tyrosine phosphatase non-receptor type 22): Giant cell arteritis (ORPHA:397, occasional)

Identifier: HP:0000206
Synonyms: Inflammation of the tongue; Lingual inflammation; Smooth swollen tongue
Parent terms: is a Abnormal tongue morphology
